Set: GOBP_OLEFINIC_COMPOUND_BIOSYNTHETIC_PROCESS
Species: Mus musculus
Database: MSigDB 2026.2.Mm, GO biological process
Description: olefinic compound biosynthetic process
Exact source: GO:0120255

Members (36):
- Egr1 (early growth response 1)
- Bglap2 (bone gamma-carboxyglutamate protein 2)
- Cyp11b2 (cytochrome P450, family 11, subfamily b, polypeptide 2)
- Dapl1 (death associated protein-like 1)
- H6pd (hexose-6-phosphate dehydrogenase (glucose 1-dehydrogenase))
- Gprc6a (G protein-coupled receptor, family C, group 6, member A)
- Ppargc1a (peroxisome proliferative activated receptor, gamma, coactivator 1 alpha)
- Scp2 (sterol carrier protein 2, liver)
- Fancd2os (Fancd2 opposite strand)
- Dgkq (diacylglycerol kinase, theta)
- Dkk3 (dickkopf WNT signaling pathway inhibitor 3)
- Cacna1h (calcium channel, voltage-dependent, T type, alpha 1H subunit)
- Srd5a2 (steroid 5 alpha-reductase 2)
- Rest (RE1-silencing transcription factor)
- Cyp11b1 (cytochrome P450, family 11, subfamily b, polypeptide 1)
- Bmp2 (bone morphogenetic protein 2)
- Cyp21a1 (cytochrome P450, family 21, subfamily a, polypeptide 1)
- Cyp17a1 (cytochrome P450, family 17, subfamily a, polypeptide 1)
- Bmp5 (bone morphogenetic protein 5)
- Hsd17b3 (hydroxysteroid (17-beta) dehydrogenase 3)
- Stard3 (StAR related lipid transfer domain containing 3)
- Hsd3b1 (hydroxy-delta-5-steroid dehydrogenase, 3 beta- and steroid delta-isomerase 1)
- Cyp19a1 (cytochrome P450, family 19, subfamily a, polypeptide 1)
- Cmtm2a (CKLF-like MARVEL transmembrane domain containing 2A)
- Creb1 (cAMP responsive element binding protein 1)
- Dkkl1 (dickkopf-like 1)
- Prkg1 (protein kinase, cGMP-dependent, type I)
- Bglap (bone gamma carboxyglutamate protein)
- Bmp6 (bone morphogenetic protein 6)
- Dab2 (disabled 2, mitogen-responsive phosphoprotein)
- Rdh8 (retinol dehydrogenase 8)
- Ggcx (gamma-glutamyl carboxylase)
- Wnt4 (WNT family member 4)
- Inhba (inhibin beta-A)
- Hsd17b1 (hydroxysteroid (17-beta) dehydrogenase 1)
- Clcn2 (chloride channel, voltage-sensitive 2)
